1-acylglycerophosphocholine O-acyltransferase activity (GO:0047184)
Mus musculus, miEAA, GO Annotations indirect mature

microRNAs (4):
mmu-miR-149-5p, mmu-miR-181a-5p, mmu-miR-223-3p, mmu-miR-340-5p
